vertebral, cardiac, renal, and limb defects syndrome 1
Homo sapiens, GenCC gene-disease validity submissions

Identifier: MONDO:0060554

Genes (1):
- HAAO (3-hydroxyanthranilate 3,4-dioxygenase): limited (autosomal recessive, Ambry Genetics); definitive (autosomal recessive, ClinGen) PMID:7514594 PMID:28792876; strong (autosomal recessive, Labcorp Genetics (formerly Invitae)) PMID:28792876; moderate (autosomal recessive, G2P) PMID:28792876 PMID:33942433; 1 more
